Gene set: G24954UD
Species: Homo sapiens
Database: Enrichr library GlyGen Glycosylated Proteins 2022
Set type: proteins carrying a glycan
Resource: https://www.glygen.org/

Genes (36):
AMBP, ASPH, ASPN, BGN, CD59, CFHR5, CLU, CTSC, DCN, F13B, F2, FMOD, FN1, GPLD1, IL1RAP, ITIH4, KLK3, LAMP1, LRG1, LRP1, LUM, MASP1, MGMT, OLFML3, PIGR,
PON1, POR, PTGDS, PTGFRN, RPN2, SCG3, SERPIND1, SSR1, ST3GAL6, UGT8, VTN
